Organism: Mus musculus
Source: Alliance of Genome Resources curated wild-type expression
Aspect: anatomical structure

Genes expressed here (3):
- Pecam1 (platelet/endothelial cell adhesion molecule 1): (TS26, immunohistochemistry) PMID:26646502
- Pgf (placental growth factor): (TS26, immunohistochemistry) PMID:26646502
- Vegfa (vascular endothelial growth factor A): (TS26, immunohistochemistry) PMID:26646502

Further genes annotated to more specific terms (1):
Foxo1

Structure: brain venous system
Identifier: EMAPA:18631
Parent terms: part of venous system; part of brain
Child terms with annotated genes: hindbrain venous system (4)
